# HYDROCODONE

Organism: Homo sapiens
Source: Probes & Drugs

Targets (6):
- LMNA (lamin A/C): biochemical pActivity 5.05
- MRGPRX2 (MAS related GPR family member X2): biochemical pActivity 4.72; cellular pActivity 4.85
- OPRD1 (opioid receptor delta 1): agonist; biochemical pActivity 4.8
- OPRK1 (opioid receptor kappa 1): agonist; biochemical pActivity 6.59; cellular pActivity 6.58
- OPRM1 (opioid receptor mu 1): agonist; drug target
- PDE4D (phosphodiesterase 4D): biochemical pActivity 5.02
